GO term: nicotinate-nucleotide diphosphorylase (carboxylating) activity
Species: Mus musculus
Database: Gene Ontology annotations
Description: Catalysis of the reaction: CO2 + diphosphate + nicotinate D-ribonucleotide = 5-phospho-alpha-D-ribose 1-diphosphate + 2 H+ + quinolinate.
Identifier: GO:0004514
Synonyms: nicotinate-nucleotide pyrophosphorylase (carboxylating) activity
Parent terms: is a pentosyltransferase activity
Aspect: molecular function
Evidence codes: IBA biological aspect of ancestor; IDA direct assay; IEA electronic annotation; IMP mutant phenotype; ISO sequence orthology; ISS sequence or structural similarity

Genes annotated directly (1):
- Qprt (quinolinate phosphoribosyltransferase): enables, IMP (occurs in cytosol) PMID:23096007; IDA PMID:25223558; IEA; ISO; 2 more
